NIPSNAP1
Homo sapiens, miEAA, miRTarBase mature

microRNAs (3):
- hsa-miR-145-5p
- hsa-miR-335-5p
- hsa-miR-98-5p
